Set: PMC2837947__F2
Species: Homo sapiens
Database: Harmonizome dataset PFOCR Pathway Figure Associations 2023
Description: Disruption of metabolic pathways involved in fat pad mass trait in mouse models of the candidate genes (Pathway Figure Optical Character Recognition, )
Study: PMC2837947
Link: https://pfocr.wikipathways.org/figures/PMC2837947__F2.html
Set type: pathway

Genes (9):
ME1, LACTB, C3AR1, ZFP90, TGFBR2, GPX3, TG, GAS7, LPL
